pontocerebellar hypoplasia type 14
Mus musculus, Rat Genome Database disease ontology annotations

A pontocerebellar hypoplasia characterized by congenital onset of progressive microcephaly, poor or absent psychomotor development, and severely impaired intellectual development that has material basis in homozygous or compound heterozygous mutation in the PPIL1 gene on chromosome 6p21.2.

Identifier: DOID:0112325
Synonyms: PCH14
Parent terms: is a autosomal recessive disease; is a pontocerebellar hypoplasia
Evidence codes: IAGP association of genotype and phenotype; ISO sequence orthology

Genes annotated directly (1):
- Ppil1 (peptidylprolyl isomerase (cyclophilin)-like 1): IAGP from MouseDO; ISO from OMIM; ISO from ClinVar PMID:24033266
